# NCIH1373

Organism: Homo sapiens
Source: Harmonizome dataset CCLE Cell Line Gene Mutation Profiles
Set type: cell line
Association: gene-cell line associations by mutation of gene in cell line
Measurement: gene mutation by hybrid capture sequencing

Genes (169):
AAK1, ACACA, ACSL6, ADAM17, ADAM28, ADAMTS18, ADCK1, ADGRB3, AKAP12, AKAP9, ALK, ARHGAP29, ATM, ATP10A, AXL, BCL3, BLNK, BRDT, BTG1, BTK, CAMK2D, CARD14, CASP2, CCDC170, CD40,
CDC42BPG, CDH11, CDK18, CDK8, CDKN2A, CEP43, CHD1, CHD8, CLPTM1L, CLTCL1, CNTRL, COL14A1, CSF2, CSMD3, CTSV, CYP19A1, CYP27B1, DYRK1A, EDN1, EGFR, EHBP1, EPHA2, EPHA4, EPHA6, EPHB6,
ETV1, ETV4, ETV6, FBN2, FGFR3, FIP1L1, FLI1, FMN2, FN1, GNAS, GRIA3, GUCY2C, HDAC4, HERC2, HIF1A, HNF1A, IL21R, ILK, ITK, ITPR2, JUN, KAT6B, KIT, KRAS, LMTK2,
LRP1B, LRP2, LRRC7, MAML3, MAP3K1, MAP3K14, MAP3K20, MAPKBP1, MASTL, MCM3AP-AS1, MLLT6, MN1, MSH3, MTMR11, MYH11, MYLK, MYO3B, NAV3, NBN, NCAM1, NCOA3, NEK10, NEK5, NF1, NLRP10,
NLRP3, NOTCH4, NOVA1, NPR1, NR1H2, NR3C1, NTRK1, NTRK3, NUP214, NUTM1, OBSCN, PAK1, PAPPA, PAX3, PCSK7, PDE4DIP, PDGFRA, PIK3CG, PIK3R1, PIM3, PML, PPARGC1A, PPP3R1, PRKCG, PRKDC,
PTK6, PTPRD, RASGRF1, RASGRF2, RIMS2, RIOK2, RPN1, RPS6KL1, RPTOR, RYK, SET, SLC6A8, SMAD7, SMARCA4, SNX19, SORL1, STYK1, TAF1L, TAL2, TAOK3, TFDP1, TGFB2, TIAM1, TLK1, TNK2,
TNN, TNRC6B, TP53, TRIM33, TRIM36, TRIM42, TRIM67, TRIO, TRPM6, TRPS1, TSC2, TTN, UBE2O, ULK4, UNC13C, VEGFC, WNK2, ZNF276, ZNF521
